actin cortical patch
Candida dubliniensis CD36, Gene Ontology annotations

An endocytic patch that consists of an actin-containing structure found at the plasma membrane in cells; formed of networks of branched actin filaments that lie just beneath the plasma membrane and assemble, move, and disassemble rapidly. An example of this is the actin cortical patch found in Saccharomyces cerevisiae.

Identifier: GO:0030479
Synonyms: actin patch
Parent terms: is a endocytic patch; part of cortical actin cytoskeleton
Aspect: cellular component
Evidence codes: IEA electronic annotation

Genes annotated directly: located in, IEA (11):
ARC15, ARC18, ARP2, CD36_16250, CD36_21070, CHC1, CLC1, DNM1, HOF1, MYO2, TPM2
